Set: C3A
Species: Homo sapiens
Database: Harmonizome dataset GDSC Cell Line Gene Expression Profiles
Set type: cell line
Association: gene-cell line associations by differential expression of gene across cell lines
Measurement: gene expression by microarray

High expression (367):
ALB, F11, APOH, ITIH3, SAA4, SERPINC1, MST1L, MAT1A, SERPINA7, PGC, MST1, CRYAA, SULT1A2, APOC3, CCL16, ITIH2, CPN2, SULT1A1, RHBG, PCYT2, HPD, ASGR1, PROC, HLF, F5,
APOB, GPC3, SULT2A1, SEMA4G, APOM, SERPINA4, IGSF1, GLUD1, CYP3A7, GPD1, MBL2, MASP2, FTCD, APOA4, NR0B2, MPHOSPH10, SERPINA10, DUSP9, FMO5, HYAL1, AOC3, HP, MATN3, SERPIND1, CTNNBIP1,
APOA1, KHK, ASGR2, SCN1A, ABCG5, ALDH4A1, AHSG, APOF, ABCC6, AMT, DIO1, ITIH1, ADH6, AKR1D1, GMDS, AFP, ENTPD5, PRODH2, RGN, ADM2, PAH, CPB2, LCAT, C2, SERPINF2,
COASY, PON1, HPN, SERPINA5, CIDEC, SERPINA6, APOA2, SNX5, TFB1M, F2, TF, SLC38A3, ACSL4, SLC17A2, INPP5A, PFKFB1, PDPK1, LYPLA2, ELP1, GNMT, SLC30A10, UBE4B, ALDH6A1, SOAT2, ACF,
CYP2W1, PEBP1, SERPINA1, CYP4F2, ORM1, ACY1, SLC39A14, RBP4, C4BPA, MBNL3, TKFC, PKLR, ABAT, ETFB, ALDH8A1, AGT, ACAA1, FABP1, TM4SF5, FBXO2, NEU1, FDXR, GK, MVK, AGXT,
C8G, ACAT2, APOC2, UPK3A, CIDEB, AMBP, LRRC20, HAMP, SLC2A2, NAT8, BHMT, EMC1, MTCH2, IL22RA1, NPC1L1, COMP, CRLF1, SLCO2B1, MGST2, SLC35D1, NR1H4, ECHS1, TRIM15, GLRX5, FZD5,
IL17B, IDI1, TTR, CHPT1, SLC11A2, CA5A, VTN, TOMM40, LIM2, MVD, CST3, DDI2, SLCO4C1, EPO, CDS2, UGT2A3, A2M, ATP6V0E2, SEC31A, F10, PTGDR2, DHCR24, UGT2B28, DHRS2, SLC22A7,
FUT6, DNAH17, IGFBP1, CES2, PLLP, RBKS, APOC1, RABEPK, TGOLN2, AGFG2, SLC35D2, LGALS2, SMYD5, TGFBR3, RNASE4, PECR, SHBG, PIPOX, CDHR2, ARL5A, SELENOP, CDH16, HSPD1, USP2, TUBG1,
C4BPB, HAGH, ERLIN1, SLC7A9, VWA1, SLC25A1, C5, VPS33A, CYP27A1, SUOX, FGA, APOE, EBP, CYP19A1, GCKR, SHLD2, GJB1, ACADSB, ETV4, TM7SF2, HMGCL, GIPC2, DKFZP564C152, RNF5, BAAT,
SPHK1, VIL1, FXN, ART4, FGG, DAO, GSTT1, NR1I2, ETNK2, PLIN1, PLEKHB1, F7, TMEM97, ARID3A, PEG3, IDH1, GOT1, VAMP3, HMGCR, KNG1, GFER, SEPHS2, ICAM4, FGFR4, PLEKHB2,
TTLL4, HNMT, EHBP1, POR, CCR6, SLC25A10, DMTN, STAU1, TACC2, FBXL15, AKR7A2, FGFR3, MPC1, ODAM, FAM8A1, PCK1, ELOVL2, SLC29A3, MSRB1, G6PC1, ABCC2, CNNM2, PNPLA3, SEMA3G, IL17RB,
SGK2, GAMT, ETNPPL, PCYOX1, CDC42, SLC6A4, LPIN2, CPN1, KALRN, ADI1, FOXK2, UNC93A, RPN2, PC, NHERF1, PCYT1B, ACOX1, MLXIPL, LSS, ZNF556, OPRD1, PREB, RPS6KA3, PIGZ, UBIAD1,
SLC6A14, IGF2, PEG10, PCSK6, AQP8, SYN3, SLC13A3, COX11, ATP7B, ZBTB40, DLK1, SERPINF1, ELOVL6, MAGI1, MAN1A1, MRPL46, MAOB, RRBP1, PROZ, GDPD3, CNPY2, ACOX2, PANK2, SH3PXD2A, CYP11B2,
SCARB1, ICMT, DDOST, FNDC4, NRBP1, FGB, SEC13, CEBPA, TRIM10, FDFT1, RAB17, AKAP1, CRYL1, ZNF518A, COQ6, QPRT, SLC25A20, ENPP1, TMEM53, TMEM144, ENTPD6, HPR, MTIF2, SLC2A9, FOXD3,
NCOA4, FASN, ZNF189, TUBA4B, DPP4, SULT1E1, SPR, MFN2, HBZ, PTCD3, SLC1A2, MMP15, KIAA0485, IDE, UBXN4, MAPK6, MT1G

Low expression (221):
RBM23, SRI, CD47, PEX7, PILRB, EID1, TAF1A, APOLD1, NSD1, SNX19, LYST, PAQR6, ARHGEF4, AFF4, TPK1, KLK2, CD81, EML3, CAPN5, JAG2, INSIG1, HDHD5, TSC22D3, IER5, CA11,
RPS6KA5, GEM, PXMP4, BBS7, HECA, SCD5, IFT27, PDE6D, CHD3, MITF, CACNB3, PML, OGT, IRX5, TBC1D15, ACAP2, AUTS2, NOTCH2, SH3BGR, DBR1, ZC3H11A, GABBR1, TRIT1, CSF1, EDAR,
GALNT7, CRLF3, HK1, DRAP1, CHMP2A, FBXL5, ATP2B4, DYRK3, PPP1R12B, UBR5, DNAJC24, ZNF354A, EMID1, PPIE, VPS8, CDKN1C, HOXC6, TAF1C, IFT57, ARHGAP10, IFI44, AMIGO2, INTS3, GDI1, PALS2,
LPA, IK, NOTCH2NLA, ZNF236, GOLM1, VAMP4, SLC39A8, DNAAF1, RPL39L, FOLH1, MAP7D1, SRD5A1, GUCY1B2, SNX16, REEP1, TLX2, PARP6, PLCB4, MSX2, MAGEA3, SSTR2, RGS9, GNG12, SPEG, CSTF2T,
CRABP2, TP53BP1, TBL1XR1, CDH6, PIK3R4, TRIM68, DEGS1, H1-3, TNFSF11, SH3BP5, DOCK9, MGLL, DCSTAMP, HLA-DMB, FXYD5, PTHLH, ITGB8, OGA, DACH1, TRAF5, ZNF146, ZNF26, PCNX2, ATP6V1G2, OGFRL1,
PODXL, CTSF, NEK7, SYT13, SULT1A3, RFPL3S, TNK2, POT1, MOCS3, MYNN, PLCB3, KHDC4, KCNV1, RNF14, PDP1, MAP7, SOCS7, PTGER1, PHF20, HERC2, EYA4, GPR18, CARD14, SDC3, GPM6A,
ZRSR2, ZNF202, EXOC1, KRT17, ZNF510, UXT, IRS2, HTR1F, DYNC2I1, NEO1, ZNF302, ITPKB, SEPTIN7, SSPN, OR2B6, DKK3, PFKP, KCNQ3, MAP3K5, TRIM52, POGK, DHX40, WDR47, APBA1, RFXANK,
CBLL1, OLFML2A, DNAJB5, PFKM, TPSG1, NUP214, STAT5B, RPGRIP1, SCHIP1, TYW2, SLC6A16, DUSP4, PCYOX1L, TMOD2, ARHGEF6, ACYP1, PBX1, CTSV, CDC42SE1, ADRB2, ST3GAL4, RNF111, GPRC5B, CHST5, NCR1,
INTS8, KRT75, SF3B4, POGZ, IGSF3, SUN1, NHLH2, EML1, CDH11, NAA10, FBXO28, MMP16, TNRC6B, EZH1, IFIT5, PMS2P3, OXTR, EPHB1, FMO2, KCNK1, MAT2A
